immunodeficiency 90
Homo sapiens, Alliance of Genome Resources disease annotations

A primary immunodeficiency disease that is characterized by infancy or early childhood with recurrent fevers and bacterial or viral infections associated with central nervous system symptoms, including irritability, drowsiness, variable seizures, and white matter abnormalities on brain imaging and that has material basis in homozygous or compound heterozygous mutation in the FADD gene on chromosome 11q13.

Identifier: DOID:0061060
Synonyms: FADD deficiency; FADD-RELATED CONDITION; FADD-RELATED IMMUNODEFICIENCY; IMD90; immunodeficiency 90 with encephalopathy, functional hyposplenia, and hepatic dysfunction; INFECTIONS, RECURRENT, ASSOCIATED WITH ENCEPHALOPATHY, HEPATIC DYSFUNCTION, AND CARDIOVASCULAR MALFORMATIONS
Parent terms: is a autosomal recessive disease; is a liver disease; is a primary immunodeficiency disease; is a Cardiovascular Abnormalities; is a brain disease
Evidence codes: IAGP association of genotype and phenotype

Associated genes (1):
- FADD (Fas associated via death domain): implicated, IAGP
